large orbits
Mus musculus, Mouse Genome Informatics, Mammalian Phenotype annotations of single-gene genotypes

increased size of the orbits

Identifier: MP:0006212
Synonyms: increased orbit size
Parent terms: is a abnormal orbit size

Genes whose perturbation gives this phenotype (2):
- Ror2 (receptor tyrosine kinase-like orphan receptor 2): Ror2<tm1Anec>/Ror2<tm1Anec> PMID:18353862
- Bex3 (brain expressed X-linked 3): Bex3<em1Jjcar>/Bex3<em1Jjcar> PMID:33100228; Bex3<em2Jjcar>/Bex3<em2Jjcar> PMID:33100228
